# up genes for ATC

Organism: Homo sapiens
Source: Enrichr library Enrichr Users Contributed Lists 2020
Set type: gene lists contributed by users
Resource: https://maayanlab.cloud/Enrichr

Genes (84):
- ANLN (anillin, actin binding protein)
- ARL4C (ARF like GTPase 4C)
- AURKA (aurora kinase A)
- BUB1 (BUB1 mitotic checkpoint serine/threonine kinase)
- BUB1B (BUB1 mitotic checkpoint serine/threonine kinase B)
- CCNA2 (cyclin A2)
- CCNB2 (cyclin B2)
- CD86 (CD86 molecule)
- CDC6 (cell division cycle 6)
- CDC7 (cell division cycle 7)
- CDCA4 (cell division cycle associated 4)
- CDCA8 (cell division cycle associated 8)
- CENPE (centromere protein E)
- CENPF (centromere protein F)
- CENPI (centromere protein I)
- CEP55 (centrosomal protein 55)
- CKS2 (CDC28 protein kinase regulatory subunit 2)
- CXCL10 (C-X-C motif chemokine ligand 10)
- DCBLD2 (discoidin, CUB and LCCL domain containing 2)
- DKK1 (dickkopf Wnt signaling pathway inhibitor 1)
- DTL (denticleless E3 ubiquitin protein ligase adapter)
- ELF4 (E74 like ETS transcription factor 4)
- ENO1 (enolase 1)
- EXO1 (exonuclease 1)
- FCGR3A (Fc gamma receptor IIIa)
- FCGR3B (Fc gamma receptor IIIb)
- FN1 (fibronectin 1)
- FOXM1 (forkhead box M1)
- GGH (gamma-glutamyl hydrolase)
- HMMR (hyaluronan mediated motility receptor)
- ITGB1 (integrin subunit beta 1)
- ITGB5 (integrin subunit beta 5)
- KIF11 (kinesin family member 11)
- KIF14 (kinesin family member 14)
- KIF23 (kinesin family member 23)
- KIF2C (kinesin family member 2C)
- LCP2 (lymphocyte cytosolic protein 2)
- LGALS1 (galectin 1)
- LMNB2 (lamin B2)
- LOXL2 (lysyl oxidase like 2)
- MAD2L1 (mitotic arrest deficient 2 like 1)
- MAP4K4 (mitogen-activated protein kinase kinase kinase kinase 4)
- MCM6 (minichromosome maintenance complex component 6)
- MGLL (monoglyceride lipase)
- MLLT11 (MLLT11 transcription factor 7 cofactor)
- MTHFD2 (methylenetetrahydrofolate dehydrogenase (NADP+ dependent) 2, methenyltetrahydrofolate cyclohydrolase)
- NCAPH (non-SMC condensin I complex subunit H)
- NEK2 (NIMA related kinase 2)
- NUSAP1 (nucleolar and spindle associated protein 1)
- PBK (PDZ binding kinase)
- PLAUR (plasminogen activator, urokinase receptor)
- PRC1 (protein regulator of cytokinesis 1)
- RAD51 (RAD51 recombinase)
- RAD54L (RAD54 like)
- RAI14 (retinoic acid induced 14)
- RND3 (Rho family GTPase 3)
- S100A11 (S100 calcium binding protein A11)
- SACK1D (scaffolding CK1 anchoring protein D)
- SCD (stearoyl-CoA desaturase)
- SERPINE1 (serpin family E member 1)
- SHMT2 (serine hydroxymethyltransferase 2)
- SLC16A1 (solute carrier family 16 member 1)
- SLC1A5 (solute carrier family 1 member 5)
- SLC20A1 (solute carrier family 20 member 1)
- SLC4A4 (solute carrier family 4 member 4)
- SMC4 (structural maintenance of chromosomes 4)
- SPP1 (secreted phosphoprotein 1)
- STEAP1 (STEAP family member 1)
- STEAP1B (STEAP family member 1B)
- STMN1 (stathmin 1)
- STX1A (syntaxin 1A)
- TIMP1 (TIMP metallopeptidase inhibitor 1)
- TPX2 (TPX2 microtubule nucleation factor)
- TRIP13 (thyroid hormone receptor interactor 13)
- TTK (TTK protein kinase)
- TUBA1A (tubulin alpha 1a)
- TYMS (thymidylate synthetase)
- UBE2C (ubiquitin conjugating enzyme E2 C)
- UBE2S (ubiquitin conjugating enzyme E2 S)
- UBE2T (ubiquitin conjugating enzyme E2 T)
- UHRF1 (ubiquitin like with PHD and ring finger domains 1)
- UPP1 (uridine phosphorylase 1)
- WDHD1 (WD repeat and HMG-box DNA binding protein 1)
- ZWILCH (zwilch kinetochore protein)
